Organism: Schizosaccharomyces pombe
Source: Gene Ontology annotations
Aspect: biological process
Evidence codes: EXP inferred from experiment; IBA biological aspect of ancestor; IC inferred by curator; IDA direct assay; IEA electronic annotation; NAS non-traceable author statement

Genes annotated directly (4):
- alt1 (alanine aminotransferase Alt1): involved in, IC
- arg6 (acetylglutamate synthase Arg6): involved in, NAS
- gdh1 (NADP-specific glutamate dehydrogenase Gdh1): involved in, IBA
- glt1 (glutamate synthase Glt1): involved in, EXP PMID:28982178; IDA PMID:7773104; IEA; IBA

GO term: L-glutamate biosynthetic process
The chemical reactions and pathways resulting in the formation of L-glutamate, the L enantiomer anion of 2-aminopentanedioic acid.
Identifier: GO:0097054
Synonyms: L-glutamate anabolism; L-glutamate biosynthesis; L-glutamate formation; L-glutamate synthesis
Parent terms: is a glutamate metabolic process; is a glutamate family amino acid biosynthetic process; is a dicarboxylic acid biosynthetic process
